Organism: Homo sapiens
Source: Harmonizome dataset Pathway Commons Protein-Protein Interactions
Set type: interacting protein
Association: protein-protein associations from low-throughput or high-throughput protein-protein interaction data
Measurement: association by data aggregation

Genes (356):
AARS1, ABAT, ABCF1, ACAA1, ACAD9, ACLY, ACO2, ACTB, ACTC1, ACTN1, ACTN4, ACVR1, ACVR1B, ACVR1C, ACVR2A, ACVR2B, ACVRL1, AHNAK, ALDOA, ALDOC, AMHR2, ANP32A, ANP32B, ANXA2, AP3D1,
APEX1, APP, ARF1, ARHGAP1, ARPC4, ASNS, ATIC, ATP2A2, ATP5F1B, BAG3, BAMBI, BARD1, BMP1, BMP10, BMP15, BMP2, BMP3, BMP4, BMP5, BMP6, BMP7, BMP8A, BMP8B, BMPR1A, BMPR1B,
BMPR2, BZW1, CAD, CAND1, CAV1, CCL11, CCT7, CD247, CD3D, CD3E, CD3G, CD4, CDC73, CDK2, CDK5, CFL1, CLIC1, CLTC, CLTCL1, CNDP2, CNGA1, CNGA3, CNGB1, CNGB3, COPA,
COPG1, CS, CSE1L, CTSD, CTTN, CUL3, CXCL10, CXCL11, CXCL13, CXCL9, CXCR3, DAGLB, DCPH1, DDX3X, DHFR, DHX29, DHX9, DNM1L, DSP, DTD1, DYNC1H1, ECPAS, EEF1A1, EEF1A2, EEF1G,
EEF2, EIF4A1, EIF4G3, ELAVL1, ENO1, EPB41, ERBB2, ERBB3, ESYT1, ETFA, EZR, FASN, FERMT2, FIS1, FKBP4, FLNA, FLNB, FZD2, G6PD, GANAB, GAPDH, GARS1, GDF1, GDF10, GDF11,
GDF15, GDF2, GDF3, GDF5, GDF6, GDF7, GDF9, GDNF, GLMN, GNAI1, GNAI2, GNAI3, GNAO1, GNAZ, GOT1, GPI, GSN, GTF3C4, HADHA, HADHB, HDHD5, HEBP2, HLA-DRA, HLA-DRB1, HNRNPA2B1,
HNRNPK, HSP90AA1, HSP90AB1, HSP90B1, HSPA1B, HSPA5, HSPA8, HSPA9, HSPB1, HSPD1, HSPE1, HSPH1, HUWE1, HYOU1, IDH1, IDH2, IFNG, IFNGR1, INHBA, INHBB, INHBC, INHBE, INPP4B, IPO7, IQGAP1,
ITPR1, JAK1, JAK2, JUP, KPNB1, KRT10, KRT18, KRT19, KRT77, KRT8, KYNU, LCK, LDHA, LEFTY1, LEFTY2, MARK2, MCM5, MDH2, MED14, MOGS, MSTN, MTHFD1, MTOR, MYC, MYH10,
MYH9, NACA, NFATC1, NFATC2, NFATC3, NHERF1, NIF3L1, NME1, NME2, NODAL, NPEPPS, NPM1, NRF1, NRG1, NSDHL, NUMA1, OPA1, ORAI1, OTUB1, OXSR1, P4HB, PABPC1, PCBP1, PCK2, PDE4D,
PDIA3, PDIA4, PF4, PFKL, PFKP, PFN1, PGK1, PGM2, PHGDH, PKLR, PKM, PLCB3, PML, PPP2R2D, PPP3CA, PPP3R1, PRDX1, PRDX2, PRDX3, PRDX6, PRKAR2A, PRKCQ, PRKDC, PRPF8, PRXL2A,
PSMA5, PSMA7, PSMB2, PSMC1, PSMC6, PSMD2, PSMD6, PUS1, PYGB, RAB10, RAB1A, RAB7A, RACK1, RAN, RAP2C, RPL18, RPL31, RPLP0, RPS10, RPS11, RPS14, RPS16, RPS19, RPS2, RPS24,
RPS25, RPS7, RPTOR, RTCB, RUVBL1, RYR1, RYR3, SARS1, SEC22B, SEC23A, SF3B1, SH3BP2, SHMT2, SIN3A, SIRT1, SLC24A1, SLC24A2, SLC3A2, SMAD2, SMAD3, SMAD6, SMAD7, SMURF1, SMURF2, SPTAN1,
SSBP1, SYNCRIP, SYNE1, TAGLN2, TGFB1, TGFB1I1, TGFB2, TGFB3, TGFBR1, TGFBR2, TIMM44, TKT, TLL1, TLL2, TMED10, TMX1, TNPO2, TPI1, TPM1, TRAP1, TRIM25, TRIM28, TRPC3, TRPC6, TRPV6,
TUBA1A, TUBA1B, TUBA1C, TUBA3C, TUBB, TUBB1, TUBB2A, TUBB3, TUBB4B, TXN, UBC, UBE2L3, UGDH, VCL, VCP, VHL, VPS45, WDR1, WNT5A, XPO5, XRCC5, XRCC6, YBX1, YBX3, YWHAB,
YWHAE, YWHAZ, YY1, ZAP70, ZFYVE9, ZNFX1

Gene set: FKBP1A
FK506 binding protein 1A, 12kDa. The protein encoded by this gene is a member of the immunophilin protein family, which play a role in immunoregulation and basic cellular processes involving protein folding and trafficking. The protein is a cis-trans prolyl isomerase that binds the immunosuppressants FK506 and rapamycin. It interacts with several intracellular signal transduction proteins including type I TGF-beta receptor. It also interacts with multiple intracellular calcium release channels, and coordinates multi-protein complex formation of the tetrameric skeletal muscle ryanodine receptor. In mouse, deletion of this homologous gene causes congenital heart disorder known as noncompaction of left ventricular myocardium. Multiple alternatively spliced variants, encoding the same protein, have been identified. The human genome contains five pseudogenes related to this gene, at least one of which is transcribed. [provided by RefSeq, Sep 2008] (NCBI Entrez Gene Database, 2280)
Link: http://www.ncbi.nlm.nih.gov/gene/2280
